ubiquitin conjugating enzyme complex
Homo sapiens, Harmonizome dataset GO Cellular Component Annotations 2015

Any complex that possesses ubiquitin conjugating enzyme activity. (Gene Ontology, GO_0031371)

Link: http://amigo.geneontology.org/amigo/term/GO:0031371
Set type: cellular component

Genes (8):
- RNF20 (ring finger protein 20)
- RNF40 (ring finger protein 40)
- STUB1 (STIP1 homology and U-box containing protein 1)
- UBE2A (ubiquitin conjugating enzyme E2 A)
- UBE2B (ubiquitin conjugating enzyme E2 B)
- UBE2N (ubiquitin conjugating enzyme E2 N)
- UBE2U (ubiquitin conjugating enzyme E2 U)
- UBE2V2 (ubiquitin conjugating enzyme E2 V2)
